Transcription factor: TCFL5 (transcription factor like 5)
Species: Homo sapiens
Database: ChEA3 tissue library, endocrine glands
Content: genes co-expressed with the factor in samples of this tissue

Co-expressed genes (300):
SPEF1, SYS1-DBNDD2, DSCAML1, TSSK3, CBFA2T3, SFTPD, ZNF177, HMGB1P37, SNX18P14, RP11-578F21.6, PHOSPHO2, KIF7, FDPSP2, RTP3, RP11-349G13.1, RP11-956A19.1, RP11-395P16.1, LLNLF-173C4.1, ZSCAN5C, RP11-227D13.2, SCT, PTP4A2P2, TRIM53AP, RP11-529F4.1, LHFPL7,
THAP12P7, DBX1, DPRXP5, CTD-2561J22.3, AC060834.2, TBC1D3P4, CTD-2381F24.1, RP11-934B9.3, EGF, RP11-411G7.2, CRTC3, FAM76B, EXOC5P1, RP11-700P18.2, DDX10P2, PRDX3P4, FAM120A2P, RPL23A, RP11-155G14.5, RPL34P21, AC006026.1, CLECL1, SUCLG2P2, CCDC190, MEMO1P1,
CASC3, PHF5AP1, GS1-124K5.2, GPT, RP11-65B7.2, MAGEE2, PPP1R14D, RP11-212P7.1, RP11-47G11.2, ARPC4-TTLL3, RP11-231C18.3, RAD51L3-RFFL, ALG3P1, RP1-315G1.1, KCNAB1, NXPH3, TCHH, RP4-669L17.8, CEP72, GOLGA8VP, FBXL5, MSL2, ANKRD61, RP11-119F19.4, AC005822.1,
HHIPL2, DCLK2, ADCY1, RPS10P3, HMGB3P9, SLC66A1LP, RNF148, ADA, SETD3, AC078899.1, PKD1L1, FUBP3, SNTA1, METTL4, CSDE1, KCNQ4, RPS3P7, GOLGA5, POM121L6P, SLC35D2, KB-1592A4.16, KLRC4, PABPC1P1, MBD2, DND1,
ZBTB41, RP1-203P18.1, CANX, RP11-288C17.1, TUBBP2, RAB5CP1, SPAG17, SELENOV, ABCB11, PDGFRL, UBE4B, EBF3, ENPP5, AMD1P3, SBK3, DNAJC14, ANKRD27, RP11-709A23.2, KLRG2, AC004967.7, GDF10, CTC-559E9.6, CCDC47, RP11-568G11.4, MTNAP1,
PTPRA, RP11-397E7.4, GLIS1, RP5-875O13.6, GPR68, MORN1, DROSHA, CFAP43, CASZ1, AC005943.2, KDM1B, ALKBH2, RP11-119F7.3, CCDC136, AC008074.1, NCOR2, TMEM59, NOP56, RIBC1, RAP1A, TBX22, MBTPS1, PMF1-BGLAP, CYP2D6, TFCP2,
ART5, ODAM, CTD-2027I19.2, GDI2P2, GS1-165B14.2, LAYN, MYH15, TENT2, ZDHHC1, PCDHB19P, RP11-290H9.2, EXOC2, SH2D4B, ISM1, UPF2, SOX5, AC009065.1, BBOX1, PRMT3, CATSPER3, DBX2, WDR38, THRAP3P1, AC002310.11, PROC,
CTC-260E6.2, HTRA1, CYP3A7-CYP3A51P, FLNC, RPL13, RP5-874C20.8, RP11-296A16.1, HNRNPDL, CFAP61, SYNDIG1, SPMIP6, PRRG2, RAP1GAP, DGCR8, TNNT1, CTD-2026G22.1, MMP27, ATP11C, AMPH, RP3-369A17.6, HS3ST6, MAP7D1, AURKC, RP11-371A22.1, ALDH3A1,
THSD7B, CC2D1B, THPO, GEMIN4, TSC2, YBX3, RP11-443P15.2, CCDC9, MYL2, TNNT3, IL18RAP, SF3B2, ZNF30, CMTR1, FIP1L1, SPATA9, ABL1, THRAP3, LARP4P, CPQ, TBX1, SLN, AL513122.1, SLC26A9, ZKSCAN8P1,
GPRASP3P1, PPP1R16B, RP11-1275J23.3, ING4, SLC25A12, SHANK3, CABLES1, KRT8P39, SLC5A11, ZNF446, CES1P1, GTF2A1, TRDN, RBMX, C9orf43, ZFP91-CNTF, TSKS, IL15RA, PRDM16, ANGPTL8, ASIP, PRIMPOL, RSPH6A, GLI1, CAVIN4,
MARK2, GLIS3, HR, CUX2, IFT54, XPNPEP2, ECPAS, PLCG1, KCTD8, C1orf87, ASGR2, MSL3, RP11-169K16.8, PCGF1, BFSP1, MARK4, NSMCE4A, RPA1, LPCAT2, POLR1B, GOLGA8K, STYK1, HNRNPUL2-BSCL2, TNNI2, HSFY1,
AMPD1, AP3B1, RASL10A, ZNF622, TTLL10, CUTC, MAT2B, GRIK4, CRHR2, TECTA, SETD1B, KIT, SBF1, DHRS7C, PRUNE1, DRC10, TAC1, ZNF607, CH17-258A22.4, TMEM121, AC027612.4, AIMP1, FEM1B, ALDH18A1, KLF13
